Organism: Rattus norvegicus
Source: miEAA, miRWalk Organs mature

microRNAs (1):
rno-miR-1-3p

microRNA set: Cell Membrane
